Organism: Homo sapiens
Source: Enrichr library BioPlex 2017
Set type: proteins that physically interact with the named protein or belong to its complex
Resource: http://bioplex.hms.harvard.edu/

Genes (53):
- AGAP1 (ArfGAP with GTPase domain, ankyrin repeat and PH domain 1)
- FAM3B (FAM3 metabolism regulating signaling molecule B)
- MELK (maternal embryonic leucine zipper kinase)
- ICAM1 (intercellular adhesion molecule 1)
- LOC554223
- DKKL1 (dickkopf like acrosomal protein 1)
- IL12RB1 (interleukin 12 receptor subunit beta 1)
- MTFR1 (mitochondrial fission regulator 1)
- TRMT6 (tRNA methyltransferase 6 non-catalytic subunit)
- ERF (ETS2 repressor factor)
- SFTA2 (surfactant associated 2)
- POP4 (POP4 ribonuclease P/MRP subunit)
- RPL23 (ribosomal protein L23)
- PTPMT1 (protein tyrosine phosphatase mitochondrial 1)
- SERPINC1 (serpin family C member 1)
- FAM167A (family with sequence similarity 167 member A)
- ZNG1B (Zn regulated GTPase metalloprotein activator 1B)
- RFPL2 (ret finger protein like 2)
- KLK11 (kallikrein related peptidase 11)
- KLK5 (kallikrein related peptidase 5)
- XAGE1A (X antigen family member 1A)
- MPZL1 (myelin protein zero like 1)
- TUBB8 (tubulin beta 8 class VIII)
- RTEL1 (regulator of telomere elongation helicase 1)
- SNX21 (sorting nexin family member 21)
- PC (pyruvate carboxylase)
- F9 (coagulation factor IX)
- ZNG1F (Zn regulated GTPase metalloprotein activator 1F)
- TTF2 (transcription termination factor 2)
- FDXR (ferredoxin reductase)
- SIRT6 (sirtuin 6)
- INSYN2A (inhibitory synaptic factor 2A)
- TUBB3 (tubulin beta 3 class III)
- TCERG1 (transcription elongation regulator 1)
- ST8SIA4 (ST8 alpha-N-acetyl-neuraminide alpha-2,8-sialyltransferase 4)
- BRINP3 (BMP/retinoic acid inducible neural specific 3)
- UXS1 (UDP-glucuronate decarboxylase 1)
- IL17RA (interleukin 17 receptor A)
- GPHA2 (glycoprotein hormone subunit alpha 2)
- EGLN1 (egl-9 family hypoxia inducible factor 1)
- LYPD1 (LY6/PLAUR domain containing 1)
- DTWD2 (DTW motif tRNA-uridine aminocarboxypropyltransferase 2)
- KLK15 (kallikrein related peptidase 15)
- SAMD1 (sterile alpha motif domain containing 1)
- SLAMF1 (signaling lymphocytic activation molecule family member 1)
- FAM174A (family with sequence similarity 174 member A)
- CCL22 (C-C motif chemokine ligand 22)
- TRAC (T cell receptor alpha constant)
- KLRF1 (killer cell lectin like receptor F1)
- NEK4 (NIMA related kinase 4)
- METAP1 (methionyl aminopeptidase 1)
- RRM2 (ribonucleotide reductase regulatory subunit M2)
- MUC20 (mucin 20, cell surface associated)

Gene set: CBWD1
